Human papillomavirus 179 E7 protein (gene: E7)
Homo sapiens, Enrichr library Virus-Host PPI P-HIPSTer 2020

Set type: human proteins that interact, or are predicted to interact, with a virus or viral protein
Resource: http://phipster.org/

Genes (33):
- ADRB2 (adrenoceptor beta 2)
- ARHGEF4 (Rho guanine nucleotide exchange factor 4)
- BRCA1 (BRCA1 DNA repair associated)
- CD8A (CD8 subunit alpha)
- CLTCL1 (clathrin heavy chain like 1)
- DNAJC10 (DnaJ heat shock protein family (Hsp40) member C10)
- DPPA5 (developmental pluripotency associated 5)
- EGFR (epidermal growth factor receptor)
- ELAVL1 (ELAV like RNA binding protein 1)
- ESR1 (estrogen receptor 1)
- EZR (ezrin)
- FN1 (fibronectin 1)
- GRB2 (growth factor receptor bound protein 2)
- GSTP1 (glutathione S-transferase pi 1)
- LILRB2 (leukocyte immunoglobulin like receptor B2)
- MSN (moesin)
- PCBP2 (poly(rC) binding protein 2)
- PFAS (phosphoribosylformylglycinamidine synthase)
- RAD23B (RAD23 nucleotide excision repair protein B)
- SMAD3 (SMAD family member 3)
- SQSTM1 (sequestosome 1)
- SRC (SRC proto-oncogene, non-receptor tyrosine kinase)
- STAT3 (signal transducer and activator of transcription 3)
- SUMO1 (small ubiquitin like modifier 1)
- SUMO2 (small ubiquitin like modifier 2)
- TARS1 (threonyl-tRNA synthetase 1)
- TP53 (tumor protein p53)
- TRIM28 (tripartite motif containing 28)
- TXN (thioredoxin)
- UBC (ubiquitin C)
- UBD (ubiquitin like modifier D)
- VARS1 (valyl-tRNA synthetase 1)
- VCAM1 (vascular cell adhesion molecule 1)
